Organism: Homo sapiens
Source: Enrichr library BioPlex 2017
Set type: proteins that physically interact with the named protein or belong to its complex
Resource: http://bioplex.hms.harvard.edu/

Genes (11):
STN1, DNAJC7, TFAP4, NELL2, TEN1, GMNN, KCTD17, CNPY2, LZTS2, KHDRBS2, CACNG5

Gene list: CTC1
